Organism: Homo sapiens
Source: ChEA3 tissue library, liver
Content: genes co-expressed with the factor in samples of this tissue

Co-expressed genes (300):
WEE1 TRIB1 MCL1 CSRNP1 KLF6 ETS2 TSC22D2 SDC4 GADD45B NFIL3 TCIM SOCS3 RND3 ARL5B RCAN1 RND1 TGIF1 SOCS6 CCN1 ZC3H12A C9orf72 MIDEAS BHLHE40 KLF10 CCL2
SOCS2 PPP1R15B IL4R SERPINB8 LONRF1 NR4A3 LDLR THBD BTBD19 SLC38A2 FEM1C PHLDA1 TENT5A VNN3P GPAT3 SNIP1 GADD45A KLHL15 ZSWIM6 EGR2 DUSP10 MAFF SRF SGMS2 FOSB
PPP2R2A IGFBP1 DUSP6 ADAMTS1 NR4A1 RHOB NRG1 IL1RN KLF4 JUND RETREG1 EGR1 HBEGF NOCT GPR183 JUN RP11-278L15.6 CREM SLC19A2 PPP2CB UGCG YPEL2 GBP1 CDC37L1 ALAS1
RTL5 USP12 LURAP1L TIPARP PTP4A1 DUSP16 RIPK4 ZBTB10 RNF122 PLK3 SCML1 DUSP5 NCOA7 RHOU FILIP1L PXDC1 RALGDS FAM110C ZBTB21 LRCH1 LONRF3 WNT11 FRMD4B MAP3K14 ZFAND5
MEAF6 ZBTB43 JDP2 FOSL2 UPP1 NFKBIZ PLPP3 UBALD1 MMP19 VMP1 BTG2 CXCL2 GAREM1 RAB5A KIAA1217 CEMIP2 RGCC SPSB1 ELL2 SPRY2 CD83 ITPKC TNXB SERPINB9 CRISPLD2
FAM107B FST PIGA NEDD9 GABARAPL1 PELI1 EPHA2 PDE4B DEPDC7 APOLD1 PNRC1 RP11-288H12.3 FOXO1 DLC1 EMP1 ZFP36 NFE2L2 SLC30A1 SETD3 AC104650.1 RP11-177C12.1 KLF11 B4GALT5 CCDC71L MIDN
AGTR1 KLF9 CRY1 MYADM NAB2 TP53INP2 RYBP EGR3 DNALI1 ZNF274 HGF HES1 PTGS2 EMILIN2 FERMT2 ELL JOSD1 PGM2 DUSP14 RBMS1 PER1 TMPRSS2 PNPLA8 PRRG1 PLPP6
HOOK1 GADD45G GCLM PCK1 N4BP2L1 PER2 GNA13 MXD1 MPZL3 UBE2FP1 EDNRB GKN3P ASB1 USP2 ERRFI1 PDLIM3 TNFSF11 ECM2 GK NR4A2 ADM MAPK8 FAS LHFPL6 IBTK
CPEB4 RP11-12A2.1 TRMT11 KCNK1 RAB21 NAMPT MAPK6 AP1AR GCNT4 TRIM15 PLIN2 UBL3 ACKR3 IL38 SERTAD1 GCLC LATS2 JUNB TNFAIP3 SGK1 PTPN21 BIRC2 UBAP1 RASL11A G0S2
EIF3KP2 LMCD1 MT1JP OR5H5P INHBB ICAM1 PITPNB CEBPB C17orf107 PDLIM5 MAP3K8 OTUD4 CITED2 IL1B KDM6B DUSP8 IL1R1 SPATA18 SLC25A27 ZCCHC2 OTUD1 YRDC IRAK2 RP1-229K20.5 IRS2
IRF8 RNF217 COL25A1 TIMP3 PHF13 FBXW7 KRT17P1 LPO SLC25A25 FGL2 NIPAL1 TNFRSF12A RP11-407A16.1 NFKB2 PPTC7 NSUN6 ID2 SPP2 CD300E UTP3 MTND4LP18 TP53BP2 TANK CHMP1B BACH1
IER2 ZFP36L1 OXSR1 ANKRD37 SMAD7 LRRC70 RP11-438L7.3 BCO2 ERN1 MICU3 PFKFB3 SLC22A10 AP000647.3 RP11-169D4.4 PDZRN4 DACT1 METRNL MBNL2 TMEM217 KDM7A PKP1 ADGRF4 CEBPD SHB ETV3

Transcription factor: ATF3 (activating transcription factor 3)
